Organism: Xenopus tropicalis
Source: Gene Ontology annotations
Aspect: molecular function
Evidence codes: IBA biological aspect of ancestor; IEA electronic annotation

Genes annotated directly (1):
- mcee: enables, IEA; IBA

GO term: methylmalonyl-CoA epimerase activity
Catalysis of the reaction: (R)-methylmalonyl-CoA = (S)-methylmalonyl-CoA.
Identifier: GO:0004493
Parent terms: is a racemase and epimerase activity
